# LADD syndrome 1

Organism: Homo sapiens
Source: GenCC gene-disease validity submissions

Genes (2):
- FGFR3 (fibroblast growth factor receptor 3): limited (autosomal dominant, Labcorp Genetics (formerly Invitae)) PMID:16501574 PMID:28483234
- FGFR2 (fibroblast growth factor receptor 2): moderate (autosomal dominant, Ambry Genetics); strong (autosomal dominant, Labcorp Genetics (formerly Invitae)) PMID:16501574 PMID:18056630; definitive (autosomal dominant, G2P)

Identifier: MONDO:0100302
